Organism: Homo sapiens
Source: miEAA, miRTarBase mature

microRNAs (26):
- hsa-miR-1207-5p
- hsa-miR-149-5p
- hsa-miR-18a-3p
- hsa-miR-1909-3p
- hsa-miR-328-5p
- hsa-miR-331-3p
- hsa-miR-4258
- hsa-miR-4447
- hsa-miR-4472
- hsa-miR-4511
- hsa-miR-4747-5p
- hsa-miR-4763-3p
- hsa-miR-486-3p
- hsa-miR-5196-5p
- hsa-miR-519d-5p
- hsa-miR-6721-5p
- hsa-miR-6722-3p
- hsa-miR-6786-5p
- hsa-miR-6795-5p
- hsa-miR-6798-5p
- hsa-miR-6885-5p
- hsa-miR-6887-5p
- hsa-miR-7109-5p
- hsa-miR-744-5p
- hsa-miR-92a-2-5p
- hsa-miR-9500

microRNA set: GFER
